CDH12 (Homo sapiens): relations recorded in curated interaction databases

CDH12 interacts with ARVCF (BioGRID) [PMID 33961781]; CDC20B (BioGRID) [PMID 33961781]; CDH24 (BioGRID) [PMID 33961781]; CDH8 (BioGRID) [PMID 33961781]; CHEK2 (BioGRID) [PMID 33961781]; CTNNA1 (BioGRID) [PMID 33961781]; CTNNA2 (BioGRID) [PMID 33961781]; CTNNA3 (IntAct/BioGRID) [PMID 28514442, 33961781]; CTNNB1 (BioGRID) [PMID 33961781]; FRMD4A (BioGRID) [PMID 33961781]; IGHG1 (IntAct) [PMID 15174051]; PCDH1 (BioGRID) [PMID 33961781]; PKP4 (BioGRID) [PMID 33961781]; PSEN1 (BioGRID) [PMID 33961781]; RBM14 (BioGRID) [PMID 33961781].